Organism: Homo sapiens
Source: Enrichr library GTEx Tissues V8 2023
Set type: genes expressed above or below average in a tissue or tissue sample
Resource: https://gtexportal.org/home/

Up-regulated or higher (100):
PEG3, ANGPTL5, SLC25A17, GSTM5, KPNA7, FFAR1, CHST7, NECAB3, GATA4, ADRB3, UBXN8, CPZ, PADI6, ASIP, ZDBF2, ARX, FIGLA, LRRC17, SNCAIP, DAPK1, FOXL2NB, SIGLEC16, EML5, BAMBI, TCEAL1,
ECEL1, IGSF10, CLSTN2, TSHZ1, TMEM98, LAG3, HS3ST1, NOBOX, TENM4, BNC2, GREB1, CDH11, ZNF66, HS6ST2, ZP4, BST2, NLRP13, TSHZ3, VLDLR, GLI2, WFIKKN2, MEX3A, IGFBP5, OBSL1, MCC,
PDGFRA, TRIB2, PRPS2, SULF2, OSR2, ADAMTS16, NLGN4X, SYTL4, SIMC1, RASL11B, TBPL2, MDK, NYNRIN, NLRP5, MMP21, RHBG, TCEAL4, TTC8, DPPA3, RBP1, COLEC11, FOXL2, PRDM5, INHA, KLHDC8A,
PIWIL3, ACSM3, MMP23B, CDH23, WIPF3, CRYGD, NLRP9, GATA6, NR2F2, LHX9, PRMT9, ZP3, TRABD2A, SLC8B1, NRK, LPAR4, IGDCC4, MSH6, ST13, NDNF, SIGLEC11, PROK1, CTH, CRIPTO3, SOX4

Set: Ovary Female 20-29
